Gene list: Facial ageing 1757
Species: Homo sapiens
Database: Enrichr library UK Biobank GWAS v1
Set type: genes mapped to variants associated with a trait
Resource: https://www.ukbiobank.ac.uk/tag/gwas/

Genes (78):
AKAP1, AKAP12, AR, ARAP2, ARL15, ATG7, AUTS2, BNC2, BRD1, CBFA2T3, CDC42EP3, CDKN2B, CEP112, CHCHD6, CHRNA5, DAAM1, DOCK8-AS1, EDA2R, EFEMP1, EIF2B2, ELN, FADS1, FLACC1, FMN1, GSDMC,
HDAC9, HEPH, HLA-A, IRF4, JAZF1, KLHL6, LHX8, LOXL1, LYPLAL1, MAP3K1, MEMO1, MFAP4, MKLN1, MYRF, NDUFS4, NFIC, NICN1, NRBF2, NUCB2, OPHN1, P4HA2, PAX1, PAX3, PCDH9, PCNP,
PIGU, POU3F1, PREP, PTPMT1, RALY, REEP3, RHOBTB2, RNLS, ROGDI, RPA2, RSPO2, RUNX2, SEMA4D, SLC39A8, SLC44A4, SLC45A1, SLC45A2, SRPK2, SYNE2, SYTL5, TRPS1, TUBB3, TWIST2, WNT10A, ZBTB12,
ZBTB20, ZEB2, ZHX3
